Organism: Homo sapiens
Source: Harmonizome dataset PFOCR Pathway Figure Associations 2023
Set type: pathway

Genes (9):
GSK3A NGF BAD GRB2 NTS PDK1 FRS2 BDNF CDC42

Gene list: PMC2756331__F1
Trk receptor tyrosine kinases and major signal transduction pathways (Pathway Figure Optical Character Recognition, )
Study: PMC2756331
Link: https://pfocr.wikipathways.org/figures/PMC2756331__F1.html
